GO term: Set1C/COMPASS complex
Species: Canis lupus familiaris
Database: Gene Ontology annotations
Description: A conserved protein complex that catalyzes methylation of histone H3. In Saccharomyces the complex contains Shg1p, Sdc1p, Swd1p, Swd2p, Swd3p, Spp1p, Bre2p, and the trithorax-related Set1p; in mammals it contains the catalytic subunit (SETD1A or SETD1B), WDR5, WDR82, RBBP5, ASH2L/ASH2, CXXC1/CFP1, HCFC1 and DPY30.
Identifier: GO:0048188
Synonyms: COMPASS complex; Set1/COMPASS complex; Set1C
Parent terms: is a histone methyltransferase complex
Aspect: cellular component
Evidence codes: IBA biological aspect of ancestor; IEA electronic annotation

Genes annotated directly (5):
- BOD1L1 (biorientation of chromosomes in cell division 1 like 1): part of, IBA; IEA
- CXXC1 (CXXC finger protein 1): part of, IEA; IBA
- RBBP5 (RB binding protein 5, histone lysine methyltransferase complex subunit): part of, IEA; IBA
- SETD1A (SET domain containing 1A, histone lysine methyltransferase): part of, IEA; IBA
- WDR82 (WD repeat domain 82): part of, IBA; IEA

Genes annotated directly: part of, IEA (8):
WDR5, HCFC1, DYDC2, WDR5B, DYDC1, SETD1B, ASH2L, DPY30
